OGFOD1 (Homo sapiens): relations recorded in MSigDB transcription factor motif sets

OGFOD1 has its expression controlled by NKX2-1; RORA; TBP.